Organism: Homo sapiens
Source: ChEA3 tissue library, fibroblast
Content: genes co-expressed with the factor in samples of this tissue

Co-expressed genes (300):
HOXB4, HOXB6, HOXB2, HOXB8, HIPK2, PITPNM2, DKK3, CLU, EN1, EPHB2, DRP2, FOXL1, RELN, LTBP1, SOX9, GALNT5, POPDC1, NEO1, HOXB5, TGFBI, TNFRSF19, SCG2, TRIM3, TBX2, ACAP3,
PDE5A, PLK2, GAS6, CHL1, MAPK8IP3, HGF, QSOX1, HOXC8, SNPH, ATP9A, HOXB7, SESN3, TUBA1A, SLC23A2, POU3F2, WLS, RALGDS, ABHD12, CPE, SLC22A17, NXPH1, EYA4, TRDC, PLD3, SYNPR,
STEAP3, PRDM8, SVIL, HOXA2, KCNF1, HOXC4, EFNB1, HOXC6, TCF21, APBB1, DOK6, NR3C2, NLRP1, MATCAP1, ABCC4, GPR37, LPAR1, ATP6AP1, ADAM23, ADGRL3, FAT1, GDI1, ZFTA, LDB1, HS6ST1,
EPB41L2, CLEC18B, TMEM200C, PKDCC, PCDHGA3, NRCAM, OSR1, RGS8, ALK, CDKN1A, AC012078.2, FZD1, AC009336.19, ENC1, FAM168A, TRPA1, TRIL, GPSM1, PCDHGB1, GNG2, GAP43, GUK1, DNAH5, DLX1, PNMA1,
TENM3, MEGF9, TEK, SERINC1, FGFRL1, KRTAP5-2, LRP1B, SYNM, LRRC17, WBP1, TPP1, CAPN2, FAM171A2, RASSF2, NEFL, TMEM100, PPP2R5B, ISCU, SH3BP4, DCAF8, TMEM35A, TP53I3, FZD6, SEMA6D, ECM1,
MDGA1, CLTA, CLCN4, ADD1, NPTX1, TAMALIN, RTL8C, FMN1, ADAMTS7P1, EDIL3, COLGALT2, SCARA3, ARHGEF12, ZNF503, KLC1, PTTG1IP, RBP1, LYPD1, SLC35B2, JCAD, ZNF862, MCHR1, CRY2, WWTR1, LAMP5,
DUSP26, DTX4, LIPG, TUBB3, KALRN, PHLDB1, MAPK10, GTF2IP4, RP11-1081M5.3, SARAF, CSDC2, HBE1, SLC7A14, ZSWIM8, SGIP1, GALNS, MAP1A, NRP2, LENEP, CDC50A, LBH, PTGER2, MIB2, PSD, CCDC68,
NGEF, CTSA, ABHD8, NCAM1, EPHA3, PDE7B, MCC, F2R, AC009014.3, MTCL3, SP9, NALF1, MCAM, CCDC9B, HSF1, SEC61A1, LSAMP, CYP26B1, NCSTN, SLC1A3, SPON2, KIAA0319L, GRK5, DUSP8, VASH1,
SDF4, NRGN, KIAA0513, KDM5C, SCN4B, BMF, GPR149, CD4, CCDC106, CLIP2, DPP7, PHLDA1, IGFBP5, FOXD1, NR1D1, CPNE4, ANK2, SIPA1L2, ST3GAL1, GOLGA7B, PDLIM4, SGCD, PCNX1, CST3, CACNG4,
TM4SF1, ZBTB4, CTNNB1, MAGED1, FABP7, ADORA1, SBF1, COL4A5, DYRK1B, GALNT11, ZMAT3, MICALL2, KIDINS220, HOXC5, ELFN2, ZNF316, GDF11, CPED1, BSDC1, FLYWCH1, LURAP1L, ITFG1, LINC02693, TMOD2, PBXIP1,
AK5, HSPA12A, BBLN, POMT1, SLC2A13, BRSK1, SQSTM1, PCBP4, SLC4A4, MAPRE3, MAN1B1, CEP85L, LRCH4, SERINC2, ABCC1, CYP26A1, SHC3, SOX5, XPR1, WNT16, GTF2I, DTX3, VAT1L, RIMBP2, TSPAN3,
OR51M1, BTBD1, DOCK4, NEK6, SLC38A5, ANXA6, ATP6V0E2, NCDN, TTBK1, UBA1, GBF1, FAM53B, FLCN, NCAM2, ARHGEF6, CDH4, HOXA5, C14orf132, TRPV2, CICP8, FOXK1, OR51H2P, CORO2B, ZFPM2, KLC2

Transcription factor: HOXB3 (homeobox B3)
